GO term: eukaryotic translation initiation factor 4F complex
Species: Drosophila melanogaster
Database: Gene Ontology annotations
Description: The eukaryotic translation initiation factor 4F complex is composed of eIF4E, eIF4A and eIF4G; it is involved in the recognition of the mRNA cap, ATP-dependent unwinding of the 5'-terminal secondary structure and recruitment of the mRNA to the ribosome.
Identifier: GO:0016281
Synonyms: cytoplasmic cap-binding complex; eIF-4F
Parent terms: is a RNA cap binding complex; part of cytoplasm
Aspect: cellular component
Evidence codes: IBA biological aspect of ancestor; IDA direct assay; IPI physical interaction; ISS sequence or structural similarity; NAS non-traceable author statement

Genes annotated directly (12):
- eIF4A (eukaryotic translation initiation factor 4A): part of, IDA PMID:25280104; IBA
- eIF4E1 (eukaryotic translation initiation factor 4E1): part of, IPI with eIF4G1 PMID:15804566; IDA PMID:25179781; IDA PMID:25280104; IDA PMID:8027064; 2 more
- eIF4E3 (eukaryotic translation initiation factor 4E3): part of, IPI with eIF4G1 PMID:15804566; IBA; ISS PMID:10908586
- eIF4E4 (eukaryotic translation initiation factor 4E4): part of, IPI with eIF4G1 PMID:15804566; IBA; ISS PMID:10908586
- eIF4E5 (eukaryotic translation initiation factor 4E5): part of, IPI with eIF4G1 PMID:15804566; IBA; ISS PMID:10908586
- eIF4E6 (eukaryotic translation initiation factor 4E6): part of, IBA; ISS PMID:10908586
- eIF4E7 (eukaryotic translation initiation factor 4E7): part of, IPI with eIF4G1 PMID:15804566; IBA; ISS PMID:10908586
- eIF4EHP (eukaryotic translation initiation factor 4E homologous protein): part of, IDA PMID:31114929; IBA
- eIF4G1 (eukaryotic translation initiation factor 4G1): part of, IDA PMID:25179781; IDA PMID:8027064; IBA; ISS PMID:10908586
- eIF4G2 (eukaryotic translation initiation factor 4G2): part of, IBA
- Gyf (Gigyf): part of, IDA PMID:31114929
- NAT1 (NAT1): part of, IBA
